Organism: Homo sapiens
Source: CellMarker 2.0
Tissue: Muscle
Condition: Breast Cancer

Marker genes (7):
- CD34 (CD34 molecule): review (PMID 34965952)
- CDH5 (cadherin 5): review (PMID 34965952)
- KDR (kinase insert domain receptor): review (PMID 34965952)
- PECAM1 (platelet and endothelial cell adhesion molecule 1): review (PMID 34965952)
- PTPRB (protein tyrosine phosphatase receptor type B): review (PMID 34965952)
- SOX18 (SRY-box transcription factor 18): review (PMID 34965952)
- VWF (von Willebrand factor): review (PMID 34965952)

Cell type: Endothelial cell, Muscle, Breast Cancer
Cell Ontology: CL:0000115
Papers: Differential Survival and Therapy Benefit of Patients with Breast Cancer Are Characterized by Distinct Epithelial and Immune Cell Microenvironments. Clinical cancer research : an official journal of the American Association for 2021 (PMID 34965952)
